Golgi to lysosome transport
Sus scrofa, Gene Ontology annotations

The directed movement of substances from the Golgi to lysosomes.

Identifier: GO:0090160
Parent terms: is a Golgi to vacuole transport; is a lysosomal transport; is a cytosolic transport
Aspect: biological process
Evidence codes: IBA biological aspect of ancestor; IEA electronic annotation

Genes annotated directly: involved in, IEA (7):
AP1G1, GAK, IGF2R, LAMP1, LAPTM5, M6PR, RBSN

Genes annotated directly: involved in, IBA; IEA (4):
ANKFY1, AP4M1, CCDC91, CLN3
